# Recurrent joint dislocation

Organism: Homo sapiens
Source: Human Phenotype Ontology gene annotations

Dislocation of a given joint repeated times.

Genes with this phenotype in their diseases (5):
- CHST14 (carbohydrate sulfotransferase 14): Musculocontractural Ehlers-Danlos syndrome (ORPHA:2953, very frequent)
- IPO8 (importin 8): VISS syndrome (OMIM:619472, 7/12)
- DSE (dermatan sulfate epimerase): Musculocontractural Ehlers-Danlos syndrome (ORPHA:2953, very frequent)
- COL1A1 (collagen type I alpha 1 chain): combined osteogenesis imperfecta and Ehlers-Danlos syndrome 1 (OMIM:619115, 2/2)
- COL5A2 (collagen type V alpha 2 chain): Ehlers-Danlos syndrome, classic type, 2 (OMIM:130010, 3/4)

Further genes annotated to more specific terms (11):
- AEBP1 (AE binding protein 1)
- AHDC1 (AT-hook DNA binding motif containing 1)
- BPNT2 (3'(2'), 5'-bisphosphate nucleotidase 2)
- COL1A2 (collagen type I alpha 2 chain)
- KDM6B (lysine demethylase 6B)
- LMNA (lamin A/C)
- MAB21L2 (mab-21 like 2)
- PIEZO2 (piezo type mechanosensitive ion channel component 2)
- PRKACB (protein kinase cAMP-activated catalytic subunit beta)
- RYR1 (ryanodine receptor 1)
- SCARF2 (scavenger receptor class F member 2)

Identifier: HP:0031869
Synonyms: Recurrent joint dislocations
Parent terms: is a Joint dislocation
Child terms with annotated genes: Recurrent patellar dislocation (9); Recurrent shoulder dislocation (2)
